# intermediate filament cytoskeleton

Organism: Homo sapiens
Source: Harmonizome dataset GO Cellular Component Annotations 2025
Set type: cellular component
Association: gene-cellular component associations from curated gene annotations
Measurement: association by literature curation

Cytoskeletal structure made from intermediate filaments, typically organized in the cytosol as an extended system that stretches from the nuclear envelope to the plasma membrane. Some intermediate filaments run parallel to the cell surface, while others traverse the cytosol; together they form an internal framework that helps support the shape and resilience of the cell. (Gene Ontology, GO_0045111)

Genes (79):
- SYCE1L (synaptonemal complex central element protein 1 like)
- TLK2 (tousled like kinase 2)
- NOL9 (nucleolar protein 9)
- NCKIPSD (NCK interacting protein with SH3 domain)
- PKN2 (protein kinase N2)
- SLC1A4 (solute carrier family 1 member 4)
- STN1 (STN1 subunit of CST complex)
- SESTD1 (SEC14 and spectrin domain containing 1)
- SYNE2 (spectrin repeat containing nuclear envelope protein 2)
- PRPH2 (peripherin 2)
- KRT36 (keratin 36)
- INA (internexin neuronal intermediate filament protein alpha)
- DISC1 (DISC1 scaffold protein)
- KRT7 (keratin 7)
- KRT16 (keratin 16)
- KRT2 (keratin 2)
- NEFL (neurofilament light chain)
- BFSP2 (beaded filament structural protein 2)
- MICAL1 (microtubule associated monooxygenase, calponin and LIM domain containing 1)
- KRT3 (keratin 3)
- SMARCA2 (SWI/SNF related BAF chromatin remodeling complex subunit ATPase 2)
- MDN1 (midasin AAA ATPase 1)
- BCAS3 (BCAS3 microtubule associated cell migration factor)
- ING4 (inhibitor of growth family member 4)
- HOXA13 (homeobox A13)
- KRT75 (keratin 75)
- DST (dystonin)
- CLK3 (CDC like kinase 3)
- LMNA (lamin A/C)
- GFAP (glial fibrillary acidic protein)
- MTRR (5-methyltetrahydrofolate-homocysteine methyltransferase reductase)
- KRT6C (keratin 6C)
- NR1I2 (nuclear receptor subfamily 1 group I member 2)
- BFSP1 (beaded filament structural protein 1)
- VIM (vimentin)
- EXD2 (exonuclease 3'-5' domain containing 2)
- HLA-DRB1 (major histocompatibility complex, class II, DR beta 1)
- PLEC (plectin)
- SYNM (synemin)
- KRT20 (keratin 20)
- S100A8 (S100 calcium binding protein A8)
- KRT14 (keratin 14)
- PKP1 (plakophilin 1)
- PHLDB2 (pleckstrin homology like domain family B member 2)
- PFDN5 (prefoldin subunit 5)
- PPL (periplakin)
- EPPK1 (epiplakin 1)
- MMP14 (matrix metallopeptidase 14)
- PRKCE (protein kinase C epsilon)
- KRT18 (keratin 18)
- DDX60 (DExD/H-box helicase 60)
- BBLN (bublin coiled coil protein)
- USP32 (ubiquitin specific peptidase 32)
- PNN (pinin, desmosome associated protein)
- KRT8 (keratin 8)
- RTN2 (reticulon 2)
- NEFM (neurofilament medium chain)
- KRT76 (keratin 76)
- KRT4 (keratin 4)
- NES (nestin)
- HSDL1 (hydroxysteroid dehydrogenase like 1)
- DSPP (dentin sialophosphoprotein)
- DTNA (dystrobrevin alpha)
- KRT13 (keratin 13)
- CARMIL2 (capping protein regulator and myosin 1 linker 2)
- MACF1 (microtubule actin crosslinking factor 1)
- ZBTB35 (zinc finger and BTB domain containing 35)
- KRT80 (keratin 80)
- PKP2 (plakophilin 2)
- DES (desmin)
- EVPL (envoplakin)
- NDOR1 (NADPH dependent diflavin oxidoreductase 1)
- CLIP1 (CAP-Gly domain containing linker protein 1)
- SLC1A6 (solute carrier family 1 member 6)
- RAD51 (RAD51 recombinase)
- SAP30BP (SAP30 binding protein)
- KRT17 (keratin 17)
- KRT10 (keratin 10)
- KRT5 (keratin 5)

Link: http://amigo.geneontology.org/amigo/term/GO:0045111
